# PMC10319845-mmc5.xlsx-231 siE siRA siRB down-siRelA Down siRelB Down siEZH2 Down

Organism: Homo sapiens
Source: Enrichr library Rummagene signatures
Set type: gene sets mined from supplementary tables of open-access papers
Resource: https://rummagene.com/

Labelled down (77):
- CDK6 (cyclin dependent kinase 6)
- RNF103-CHMP3 (RNF103-CHMP3 readthrough)
- URB1 (URB1 ribosome biogenesis factor)
- CHMP3 (charged multivesicular body protein 3)
- PAK1IP1 (PAK1 interacting protein 1)
- NOL11 (nucleolar protein 11)
- CMSS1 (cms1 ribosomal small subunit homolog)
- BRD2 (bromodomain containing 2)
- FOXK2 (forkhead box K2)
- SENP2 (SUMO specific peptidase 2)
- CENPQ (centromere protein Q)
- MTHFD1L (methylenetetrahydrofolate dehydrogenase (NADP+ dependent) 1 like)
- PRKAR2A (protein kinase cAMP-dependent type II regulatory subunit alpha)
- RND3 (Rho family GTPase 3)
- RAN (RAN, member RAS oncogene family)
- SLC2A3 (solute carrier family 2 member 3)
- ZNF777 (zinc finger protein 777)
- TBL1X (transducin beta like 1 X-linked)
- CHRAC1 (chromatin accessibility complex subunit 1)
- SNRPA1 (small nuclear ribonucleoprotein polypeptide A')
- TMX3 (thioredoxin related transmembrane protein 3)
- RELB (RELB proto-oncogene, NF-kB subunit)
- EIF4G1 (eukaryotic translation initiation factor 4 gamma 1)
- FSTL1 (follistatin like 1)
- TTL (tubulin tyrosine ligase)
- TGFB2 (transforming growth factor beta 2)
- RAD54L (RAD54 like)
- CD55 (CD55 molecule (Cromer blood group))
- BOD1 (biorientation of chromosomes in cell division 1)
- AK2 (adenylate kinase 2)
- CDK4 (cyclin dependent kinase 4)
- JOSD1 (Josephin domain containing 1)
- SDC4 (syndecan 4)
- BCL7B (BAF chromatin remodeling complex subunit BCL7B)
- NUDT15 (nudix hydrolase 15)
- SSH1 (slingshot protein phosphatase 1)
- SLC2A14 (solute carrier family 2 member 14)
- HSPD1 (heat shock protein family D (Hsp60) member 1)
- CCND1 (cyclin D1)
- PRRC2A (proline rich coiled-coil 2A)
- ABCF1 (ATP binding cassette subfamily F member 1)
- SLIT2 (slit guidance ligand 2)
- LMNB2 (lamin B2)
- OGFRL1 (opioid growth factor receptor like 1)
- SLC7A1 (solute carrier family 7 member 1)
- CCN1 (cellular communication network factor 1)
- WNK1 (WNK lysine deficient protein kinase 1)
- TRIM44 (TRIM family member 44)
- MAPK14 (mitogen-activated protein kinase 14)
- UBE3C (ubiquitin protein ligase E3C)
- ANKRD28 (ankyrin repeat domain 28)
- TBL1Y (transducin beta like 1 Y-linked)
- TBC1D4 (TBC1 domain family member 4)
- TACSTD2 (tumor associated calcium signal transducer 2)
- TFDP3 (transcription factor Dp family member 3)
- SMURF1 (SMAD specific E3 ubiquitin protein ligase 1)
- SLC43A3 (solute carrier family 43 member 3)
- TMEM41A (transmembrane protein 41A)
- ACACA (acetyl-CoA carboxylase alpha)
- DUSP5 (dual specificity phosphatase 5)
- RRAS2 (RAS related 2)
- SRP72 (signal recognition particle 72)
- MRPL37 (mitochondrial ribosomal protein L37)
- EIF3B (eukaryotic translation initiation factor 3 subunit B)
- NUP50 (nucleoporin 50)
- TFDP1 (transcription factor Dp-1)
- NFYA (nuclear transcription factor Y subunit alpha)
- USP22 (ubiquitin specific peptidase 22)
- IARS1 (isoleucyl-tRNA synthetase 1)
- BOD1L2 (biorientation of chromosomes in cell division 1 like 2)
- EHD1 (EH domain containing 1)
- HSPA9 (heat shock protein family A (Hsp70) member 9)
- TTC7B (tetratricopeptide repeat domain 7B)
- MARK2 (microtubule affinity regulating kinase 2)
- GEM (GTP binding protein overexpressed in skeletal muscle)
- RANBP1 (RAN binding protein 1)
- PSMD11 (proteasome 26S subunit, non-ATPase 11)

Study: PMC10319845
